# STO-609

Organism: Homo sapiens
Source: DSigDB
Evidence: kinase inhibitor profiling, RBC panel

Targets (3):
- PIM3 (Pim-3 proto-oncogene, serine/threonine kinase): 4.96% of control activity at 0.5uM
- CSNK2A2 (casein kinase 2 alpha 2): 13.35% of control activity at 0.5uM
- CAMKK2 (calcium/calmodulin dependent protein kinase kinase 2): 7.88% of control activity at 0.5uM
